Organism: Candida tropicalis MYA-3404
Source: Gene Ontology annotations
Aspect: molecular function
Evidence codes: IEA electronic annotation

Genes annotated directly (1):
- YFH1: enables, IEA

GO term: ferroxidase activity
Catalysis of the reaction: 4 Fe2+ + 4 H+ + O2 = 4 Fe3+ + 2 H2O.
Identifier: GO:0004322
Parent terms: is a oxidoreductase activity, acting on metal ions, oxygen as acceptor
